Organism: Homo sapiens
Source: GeneSigDB
Tissue: Colon
Study organism: Human
Platform: affy_U133Plus2
Source paper: PMID 17086209, Table21

Genes (8):
B2M, CTNND1, FXR1, MARCKS, MSH3, NCOR1, PHF14, RNF43

Signature: Colon_Ivanov07_15enes
Table 2. Genes mutated in colon cancer cell lines identified using GINI Abbreviations: Del  deleted; ER  estrogen receptor; Ins  inserted; nt  nucleotides.
